# protein import into peroxisome membrane

Organism: Drosophila melanogaster
Source: Gene Ontology annotations
Aspect: biological process
Evidence codes: IBA biological aspect of ancestor; ISS sequence or structural similarity

The targeting of proteins into the peroxisomal membrane. The process is not well understood, but both signals and mechanism differ from those involved in peroxisomal matrix protein import.

Genes annotated directly (3):
- Pex16 (Peroxin 16): involved in, ISS
- Pex19 (Peroxin 19): involved in, ISS; IBA
- Pex3 (Peroxin 3): involved in, ISS; IBA

Identifier: GO:0045046
Synonyms: peroxisome membrane protein import; protein transport into peroxisome membrane
Parent terms: is a intracellular protein transport; is a peroxisomal membrane transport; is a protein localization to membrane; is a protein localization to peroxisome; is a establishment of protein localization to peroxisome; is a establishment of protein localization to membrane
